Central core disease
Homo sapiens, Enrichr library Rare Diseases AutoRIF Gene Lists

Set type: genes associated with a disease
Resource: https://amp.pharm.mssm.edu/geneshot/

Genes (139):
- FOS (Fos proto-oncogene, AP-1 transcription factor subunit)
- HP (haptoglobin)
- CA3 (carbonic anhydrase 3)
- CD14 (CD14 molecule)
- MSC (musculin)
- AQP4 (aquaporin 4)
- ULK1 (unc-51 like autophagy activating kinase 1)
- TG (thyroglobulin)
- EZH2 (enhancer of zeste 2 polycomb repressive complex 2 subunit)
- VHL (von Hippel-Lindau tumor suppressor)
- POMC (proopiomelanocortin)
- CA2 (carbonic anhydrase 2)
- GPI (glucose-6-phosphate isomerase)
- AIP (AHR interacting HSP90 co-chaperone)
- KY (kyphoscoliosis peptidase)
- MTM1 (myotubularin 1)
- IDE (insulin degrading enzyme)
- FAU (FAU ubiquitin like and ribosomal protein S30 fusion)
- FMR1 (fragile X messenger ribonucleoprotein 1)
- ACTA1 (actin alpha 1, skeletal muscle)
- BCR (BCR activator of RhoGEF and GTPase)
- BMAL1 (basic helix-loop-helix ARNT like 1)
- REN (renin)
- MALL (mal, T cell differentiation protein like)
- BRCA1 (BRCA1 DNA repair associated)
- ACE (angiotensin I converting enzyme)
- RYR1 (ryanodine receptor 1)
- TRPM2 (transient receptor potential cation channel subfamily M member 2)
- MYH7 (myosin heavy chain 7)
- NUCLEOLIN (nucleolin multifunctional protein)
- ALK (ALK receptor tyrosine kinase)
- TLE5 (TLE family member 5, transcriptional modulator)
- VEGFA (vascular endothelial growth factor A)
- RIDA (reactive intermediate imine deaminase A)
- RYR2 (ryanodine receptor 2)
- ANG (angiogenin)
- TREM2 (triggering receptor expressed on myeloid cells 2)
- PSEN1 (presenilin 1)
- CASP3 (caspase 3)
- CAST (calpastatin)
- GFAP (glial fibrillary acidic protein)
- ASL (argininosuccinate lyase)
- FAS (Fas cell surface death receptor)
- CAD (carbamoyl-phosphate synthetase 2, aspartate transcarbamylase, and dihydroorotase)
- SCD (stearoyl-CoA desaturase)
- BDNF (brain derived neurotrophic factor)
- EFS (embryonal Fyn-associated substrate)
- CD68 (CD68 molecule)
- SNRPN (small nuclear ribonucleoprotein polypeptide N)
- TLR4 (toll like receptor 4)
- HIF1A (hypoxia inducible factor 1 subunit alpha)
- MARCO (macrophage receptor with collagenous structure)
- C6 (complement C6)
- CACNA1S (calcium voltage-gated channel subunit alpha1 S)
- AIF1 (allograft inflammatory factor 1)
- BRCA2 (BRCA2 DNA repair associated)
- APOB (apolipoprotein B)
- STAR (steroidogenic acute regulatory protein)
- MST1 (macrophage stimulating 1)
- MAP2 (microtubule associated protein 2)
- MMD (monocyte to macrophage differentiation associated)
- SELL (selectin L)
- PIP (prolactin induced protein)
- COIL (coilin)
- FOXP3 (forkhead box P3)
- AFM (afamin)
- CA1 (carbonic anhydrase 1)
- KRAS (KRas proto-oncogene, GTPase)
- TPM3 (tropomyosin 3)
- GAN (gigaxonin)
- MAPT (microtubule associated protein tau)
- EGF (epidermal growth factor)
- LRRK2 (leucine rich repeat kinase 2)
- UBC (ubiquitin C)
- CD34 (CD34 molecule)
- NOTCH1 (notch receptor 1)
- APC (APC regulator of Wnt signaling pathway)
- PTEN (phosphatase and tensin homolog)
- NEB (nebulin)
- POLE (DNA polymerase epsilon, catalytic subunit)
- C3 (complement C3)
- IL10 (interleukin 10)
- TTPA (alpha tocopherol transfer protein)
- TPH2 (tryptophan hydroxylase 2)
- TNF (tumor necrosis factor)
- SRC (SRC proto-oncogene, non-receptor tyrosine kinase)
- MDM2 (MDM2 proto-oncogene)
- RUNX1 (RUNX family transcription factor 1)
- GATA4 (GATA binding protein 4)
- FH (fumarate hydratase)
- FGFR1 (fibroblast growth factor receptor 1)
- SP1 (Sp1 transcription factor)
- CRP (C-reactive protein)
- NPS (neuropeptide S)
- APOE (apolipoprotein E)
- RUNX2 (RUNX family transcription factor 2)
- APP (amyloid beta precursor protein)
- RUNX3 (RUNX family transcription factor 3)
- KIT (KIT proto-oncogene, receptor tyrosine kinase)
- ACR (acrosin)
- CAPS (calcyphosine)
- SNCA (synuclein alpha)
- FGF2 (fibroblast growth factor 2)
- ITCH (itchy E3 ubiquitin protein ligase)
- TCF3 (transcription factor 3)
- RHO (rhodopsin)
- SELENON (selenoprotein N)
- MYC (MYC proto-oncogene, bHLH transcription factor)
- TF (transferrin)
- EGFR (epidermal growth factor receptor)
- PON1 (paraoxonase 1)
- HLA-DRB1 (major histocompatibility complex, class II, DR beta 1)
- CRY2 (cryptochrome circadian regulator 2)
- TP53 (tumor protein p53)
- MUSK (muscle associated receptor tyrosine kinase)
- PRKN (parkin RBR E3 ubiquitin protein ligase)
- BAD (BCL2 associated agonist of cell death)
- CHRNA7 (cholinergic receptor nicotinic alpha 7 subunit)
- RYR3 (ryanodine receptor 3)
- MOG (myelin oligodendrocyte glycoprotein)
- ERBB2 (erb-b2 receptor tyrosine kinase 2)
- CBLIF (cobalamin binding intrinsic factor)
- BMP2 (bone morphogenetic protein 2)
- DNM2 (dynamin 2)
- LMNA (lamin A/C)
- TYR (tyrosinase)
- PER1 (period circadian regulator 1)
- C9orf72 (C9orf72-SMCR8 complex subunit)
- SNRPF (small nuclear ribonucleoprotein polypeptide F)
- CRY1 (cryptochrome circadian regulator 1)
- SOD1 (superoxide dismutase 1)
- CX3CR1 (C-X3-C motif chemokine receptor 1)
- BACE1 (beta-secretase 1)
- ARC (activity regulated cytoskeleton associated protein)
- NODAL (nodal growth differentiation factor)
- SRI (sorcin)
- CD4 (CD4 molecule)
- MTOR (mechanistic target of rapamycin kinase)
- SHH (sonic hedgehog signaling molecule)
